# KYAE-1

Organism: Homo sapiens
Source: Harmonizome dataset Sanger Dependency Map Cancer Cell Line Proteomics
Set type: cell line
Association: gene-cell line associations by differential expression of genes across cell lines
Measurement: protein expression by mass spectrometry

cell line derived from -666 (Catalogue of Somatic Mutations In Cancer)

Higher abundance (98):
- RABEP1 (rabaptin, RAB GTPase binding effector protein 1)
- LASP1 (LIM and SH3 protein 1)
- NME6 (NME/NM23 nucleoside diphosphate kinase 6)
- MSL1 (MSL complex subunit 1)
- CNPY2 (canopy FGF signaling regulator 2)
- MYO18A (myosin XVIIIA)
- ANXA4 (annexin A4)
- SPAG9 (sperm associated antigen 9)
- TMED4 (transmembrane p24 trafficking protein 4)
- FTH1 (ferritin heavy chain 1)
- DCXR (dicarbonyl and L-xylulose reductase)
- PCBD1 (pterin-4 alpha-carbinolamine dehydratase 1)
- MED1 (mediator complex subunit 1)
- CAST (calpastatin)
- RALB (RAS like proto-oncogene B)
- TOMM34 (translocase of outer mitochondrial membrane 34)
- RALA (RAS like proto-oncogene A)
- CYB5B (cytochrome b5 type B)
- TAF9B (TATA-box binding protein associated factor 9b)
- EPSTI1 (epithelial stromal interaction 1)
- ATP9A (ATPase phospholipid transporting 9A)
- MRM1 (mitochondrial rRNA methyltransferase 1)
- TPD52L2 (TPD52 like 2)
- QSOX2 (quiescin sulfhydryl oxidase 2)
- EPB41L1 (erythrocyte membrane protein band 4.1 like 1)
- EIF6 (eukaryotic translation initiation factor 6)
- TIMM10B (translocase of inner mitochondrial membrane 10B)
- SPRYD4 (SPRY domain containing 4)
- SURF2 (surfeit 2)
- SMARCE1 (SWI/SNF related BAF chromatin remodeling complex subunit E1)
- MRGBP (MRG domain binding protein)
- HSPE1 (heat shock protein family E (Hsp10) member 1)
- CHMP2B (charged multivesicular body protein 2B)
- USP15 (ubiquitin specific peptidase 15)
- CLPX (caseinolytic mitochondrial matrix peptidase chaperone subunit X)
- TOP2A (DNA topoisomerase II alpha)
- SERPINB5 (serpin family B member 5)
- RAB10 (RAB10, member RAS oncogene family)
- URI1 (URI1 prefoldin like chaperone)
- KPNA4 (karyopherin subunit alpha 4)
- AARS2 (alanyl-tRNA synthetase 2, mitochondrial)
- TTI1 (TELO2 interacting protein 1)
- ARHGAP12 (Rho GTPase activating protein 12)
- LOC105371637 (uncharacterized LOC105371637)
- UBAC2 (UBA domain containing 2)
- CST3 (cystatin C)
- COA4 (cytochrome c oxidase assembly factor 4 homolog)
- PTGES2 (prostaglandin E synthase 2)
- GRB7 (growth factor receptor bound protein 7)
- HMOX2 (heme oxygenase 2)
- MLLT6 (MLLT6, PHD finger containing)
- DIABLO (diablo IAP-binding mitochondrial protein)
- ARPC5L (actin related protein 2/3 complex subunit 5 like)
- LGALS3 (galectin 3)
- VIL1 (villin 1)
- ACSL5 (acyl-CoA synthetase long chain family member 5)
- CNDP2 (carnosine dipeptidase 2)
- FTO (FTO alpha-ketoglutarate dependent dioxygenase)
- CWC25 (CWC25 spliceosome associated protein)
- NME2 (NME/NM23 nucleoside diphosphate kinase 2)
- CS (citrate synthase)
- ARRB1 (arrestin beta 1)
- ABHD16A (abhydrolase domain containing 16A, phospholipase)
- WDR55 (WD repeat domain 55)
- RMDN3 (regulator of microtubule dynamics 3)
- MRI1 (methylthioribose-1-phosphate isomerase 1)
- CDK12 (cyclin dependent kinase 12)
- DIDO1 (death inducer-obliterator 1)
- TM9SF2 (transmembrane 9 superfamily member 2)
- POLR2E (RNA polymerase II, I and III subunit E)
- TNS4 (tensin 4)
- TELO2 (telomere maintenance 2)
- NUBP1 (NUBP iron-sulfur cluster assembly factor 1, cytosolic)
- MYO6 (myosin VI)
- PPIL1 (peptidylprolyl isomerase like 1)
- SLC12A2 (solute carrier family 12 member 2)
- AURKA (aurora kinase A)
- PSMG4 (proteasome assembly chaperone 4)
- SAP30BP (SAP30 binding protein)
- IFNGR1 (interferon gamma receptor 1)
- CLASP1 (cytoplasmic linker associated protein 1)
- MIEN1 (migration and invasion enhancer 1)
- XTBD1 (XRN2 binding domain containing 1)
- ERBB2 (erb-b2 receptor tyrosine kinase 2)
- NME1 (NME/NM23 nucleoside diphosphate kinase 1)
- ASL (argininosuccinate lyase)
- RPP14 (ribonuclease P/MRP subunit p14)
- HDHD3 (haloacid dehalogenase like hydrolase domain containing 3)
- C19orf12 (chromosome 19 open reading frame 12)
- IVD (isovaleryl-CoA dehydrogenase)
- POLR1D (RNA polymerase I and III subunit D)
- OS9 (OS9 endoplasmic reticulum lectin)
- MGME1 (mitochondrial genome maintenance exonuclease 1)
- ZBTB48 (zinc finger and BTB domain containing 48)
- NCOR1 (nuclear receptor corepressor 1)
- GOLM1 (golgi membrane protein 1)
- MRPL45 (mitochondrial ribosomal protein L45)
- VTN (vitronectin)

Lower abundance (98):
RNF113A, CTDSPL2, CLCN3, UBTF, POLD3, MRFAP1, FDPS, TRA2B, KIF14, DNAH8, STAT3, OSBPL10, PPM1F, ACADM, GCLM, SCP2, STK3, USP13, VPS13C, VPS13A, TMLHE, ZEB2, EIF4G3, PIK3R4, KDM4E,
SDE2, WDR81, NAA38, TRAFD1, CBX5, FNDC3A, FAM76B, SNIP1, BKGD, CENPC, HP1BP3, C2orf72, LLGL1, SCAF1, MVK, UBFD1, SPATA16, FOSL2, DHX40, PCBP3, OR4A7P, HSPB6, NDUFAF7, EIF2B5, CLIC4,
MTFR1L, CSRP1, AK4, ZNF787, NT5C, CAPNS2, HIF1AN, TNFRSF21, INPPL1, DECR1, RAP1GDS1, FCF1, ACSL1, AP1M1, SRSF4, HLTF, TRBV7-1, SLTM, ELAVL1, PPP1CB, LRCH4, NUDT19, PTDSS2, RRP1, CTNNB1,
MED17, LACTB, SNRNP27, SSNA1, DIAPH3, SENP3, JMJD7, PPIP5K2, TOM1L1, BRCC3, INTS3, SLC9D1, MTERF3, PRKAR2B, GPX8, RPL15P19, TBC1D10A, CEL, SNUPN, ADGRG6, PINX1, SLC7A1, RPS27L

Link: https://cellmodelpassports.sanger.ac.uk/passports/SIDM00530
